microRNA set: cysteine transport (GO:0042883)
Species: Mus musculus
Database: miEAA, GO Annotations indirect mature

microRNAs (6):
mmu-miR-149-5p, mmu-miR-15a-5p, mmu-miR-26a-5p, mmu-miR-340-5p, mmu-miR-541-5p, mmu-miR-9-5p
